hsa-miR-3158-5p
Homo sapiens, Harmonizome dataset TargetScan Predicted Nonconserved microRNA Targets

Link: http://www.targetscan.org/cgi-bin/targetscan/vert_70/targetscan.cgi?mirg=hsa-miR-3158-5p
Set type: microRNA
Association: target gene-microRNA associations predicted using nonconserved miRNA seed sequences
Measurement: association by computational motif search

Genes (634):
PPP1R2, NCOA1, RELN, GGCT, ZG16B, PRPF19, TRIM7, TPM1, ZNF780A, HTR3E, THOC5, TIMM21, NOD1, THPO, DBT, ZC3H14, CLEC14A, HMGN3, PGP, EIF2AK2, TPRX1, KCND2, RAPGEF6, TRMT10C, ADGRG6,
FBXO15, ZC3HAV1L, NASP, PATZ1, APRG1, SPRYD7, MACROD2, IL10RA, POLI, RBL1, SFXN1, C1orf216, TCP10L, SIRPB1, CYLD, PTGFRN, JAKMIP2, KNL1, SPANXN5, RMDN2, PHF24, ZCCHC7, CXCR2, LCE1E, GLTP,
FAM120AOS, EFHD2, LAPTM4A, UHRF2, MYBPC1, ABCA13, SPECC1, TRMT9B, HNRNPC, RIPK1, ZNF660, BCL6, HIP1R, CHRFAM7A, COL12A1, SOHLH2, HOXD8, GPC4, ATP6V1C1, CBX2, SMAD4, MATN3, BLTP1, RASAL2, CCDC169-SOHLH2,
SMCO1, GYG1, CCDC6, GPRC5B, AOPEP, POLR3G, DCAF4, LOC100132146, HINFP, DCLK1, SYNE1, UCHL1, DEPP1, TMA16, EYA1, CEP41, RAP1A, SPG7, CAMSAP2, IL4R, CSKMT, ZNF324, IL18BP, HTR7, FIBIN,
TARS3, ATP6V1D, MDGA2, TNFSF8, TMEM230, SLC22A1, RNF187, FAM107B, CEP85L, USP4, STK17B, OR2W5, GLUD2, BMPR1B, LYRM4, CHMP5, FBN2, TMC1, WDR33, HLA-DRB5, LIMD1, MTMR2, HLA-DRB4, CYBC1, RAB30,
ALDH5A1, ARHGAP19, SCPEP1, ARMCX6, SPTLC3, ZPLD1, ARFGEF2, LIN54, COMMD7, IL17D, IRX1, MNX1, RUBCNL, SOAT2, UGT1A10, BRD3, KRAS, ZNF561-AS1, PUS7L, TNFRSF13C, UGT1A4, FBLN1, UGT1A3, UGT1A1, UGT1A7,
UGT1A6, ITCH, ARPP19, UBE2G2, UGT1A5, UGT1A9, UGT1A8, FMN1, TM7SF3, COX18, TPMT, MAMDC2, C18orf63, NCEH1, CDK15, TEF, ERLIN2, ARHGAP36, TNS4, GZF1, PADI3, PSMA2, FLT4, FST, LAT2,
ZNF174, MAP7D3, TIA1, GTF2IRD2, GAPVD1, CIMIP6, TMEM179, NHLRC4, DHRSX, GTF2IRD2B, BUD23, SMUG1, MED28, ABTB3, IFT57, KRTAP10-10, DLST, SLC25A5, LDLRAP1, GARIN6, EDIL3, LHFPL5, C8orf34, ARHGAP20, MEN1,
DIPK1C, MPC1, HTATIP2, PDCD1, CSNK1G1, CKLF, MIR646HG, SAMD12, MEF2A, GPATCH2L, ITGA10, MRM1, WDR47, OTUD7B, EPHA10, COL3A1, ADAT2, NSMCE2, CDKL4, DICER1, LILRB1, CHN2, APTX, ADNP2, SLC25A38,
STAM, PTPRF, THBS1, LGMN, TNFRSF19, MRPS23, CTDSPL, DIS3L, GPR176, DMRT2, TRIM17, NUDT7, FBXO42, RAB20, PLCB4, TMEM26, HHIPL1, CCSER2, GPRIN3, PPM1A, TSPYL5, FMNL3, LYPD6B, TMPO, LMOD3,
NDUFA9, GATB, RINL, HSD11B2, PEG3, COL6A6, SLC39A9, CEPT1, GFI1, ARPC3, TOMM34, IL1RN, CC2D2A, TMEM218, RASSF4, PPP1R8, CCSER1, OR11A1, HMX1, CD24, PFKFB4, RP1L1, GMEB2, SLC35E1, CSTF3,
TIPARP, CDH16, HEYL, UGP2, C22orf46P, KRTAP1-5, GEMIN4, CRB2, AGMAT, TIMM10B, RHBDF2, SYNJ2BP, PEX19, ZNF81, GFAP, UBE2D4, OGG1, PEX5, ELMOD3, EIF4EBP2, CCBE1, WWTR1, THADA, GNS, ZNF501,
LINC02860, BTAF1, CELA1, OPCML, TEX19, CHRNE, CLSTN2, AHI1, UTP14C, ATP9B, ERN1, TNFRSF1B, BCL2L13, TMEM209, CHRNA2, APCS, SFRP4, HCN4, TMEM18, WDCP, MED14, EML6, ASB11, CEBPG, MRPL11,
MYPN, FDXACB1, SLC39A14, TET1, C14orf119, ZNF684, IL17REL, BCL2L11, HBEGF, KCNQ3, LDB3, SETD4, PRDM7, CLEC6A, ZFP41, CCNJ, DYTN, JHY, ZNF135, LPCAT1, IL31, ADAM12, MMP28, TMEM129, BEND4,
NDUFA13, ADCY2, GABRE, CABP5, DIDO1, FEZF1, CCDC86, PDLIM3, FSCB, TRIM52, LILRB2, XKR6, PCDHB7, CLOCK, IQSEC3, NFATC2IP, GJA4, ZMYM6, CABLES1, USB1, TIGD2, MARCHF5, PIEZO2, MAFB, ALG1,
NPL, LTBP2, RBPMS, F7, RNLS, GPX5, SDC2, ADGRF5, ZNF772, KRT4, APH1B, C1QTNF8, RBM18, CACFD1, PRKAR2A, STK25, LINC02902, ADGRD1, S1PR5, NOS1, CENPQ, RUNDC1, ISM1, ZC3H12C, SMC2,
CAPN3, STKLD1, ASGR1, TDP2, CLCN6, ZFTA, GABRG1, NFXL1, SYTL3, NXPH2, AGO4, ATAD1, ZNF491, TGOLN2, ZNF470, POLR1D, LCOR, CEP152, PFKFB3, OLFM4, NSUN4, AMOTL1, AKIRIN1, RRP1B, RNF185,
DNAAF5, SEPSECS, LGI2, COP1, TTR, LCLAT1, TOX4, PTCHD1, ANO9, ZNF623, PLEKHM2, ACSL6, COQ7, OR6A2, SLC25A42, POLR2K, NXN, SVIP, PNPLA3, FGFBP2, TRIM39, RTL4, PNMA8B, C2orf72, CHRNA7,
ANKMY2, S100PBP, DDX46, FAM76B, OCM, KRTAP17-1, MAP4K5, ATP6V1G1, CD200R1, PDK3, ID2, SMLR1, EIF1, PGAP6, PPFIA1, ZNF641, HMG20B, KDM4D, SLC9B1, TRAF3, DAPP1, CARD8, LILRB5, APP, ELOA2,
TNIP3, TGFB2, TTLL3, VPS8, EXTL3, ISY1, CHRDL1, NPAP1, PABPC4L, ARL15, CHMP1A, PAQR3, ZNF80, STS, TBCC, CORO2B, SLC38A9, MXD4, IGF1R, HMGN5, SLC44A5, PODXL, SLITRK3, OCM2, ZNF536,
CAPN6, NLRC3, SYNGR2, MICAL2, ZC3HAV1, ZNF658, RNGTT, DDAH1, TMLHE, MANEA, CPOX, EI24, LMTK2, UEVLD, SELP, EPB41L5, TMEM109, SPIN3, SYT15, ZNF425, SPTBN4, SLC2A10, KDM4C, ST7L, SH3BGRL,
PRKD3, GHRL, AMBN, EPHA4, LAMC3, KLF17, ANKRD50, GPR52, ASB14, CCL2, KLHL7, SUSD4, MRPL19, KRTAP4-9, ZNF625, KRTAP4-7, H2AX, FAM219B, RPL15, F8, TRIM2, ZNF521, SLC25A48, EXOSC6, MEIG1,
EEF2KMT, CCDC117, HYOU1, SEMA4F, CCDC22, MPZL2, SLC1A1, C2orf42, MATCAP2, PKP2, ZNF587, AKAP6, SOX12, KBTBD11, POFUT2, MED13L, OSBPL1A, CSTB, PLN, MEX3C, CWC15, TRAM1, RBM5, SLC12A6, ARHGEF10,
CNOT7, TBC1D8B, MCU, PRRT1, CAVIN1, DEFA4, WSB1, WNK3, CXCL3, NDUFA6, SORL1, MESD, PTPRD, RNF139, CHML, WDR93, CORO6, TMIE, CLIC2, PLAU, SLC4A10, BTN3A3, COL15A1, UNC80, PODNL1,
MESP2, S1PR3, KDELR2, CLDN19, JOSD1, AP5S1, NOC2L, LARP1B, COCH, IPO7, AKR7L, VAPB, FBXL8, PPARGC1A, CCNI2, MPP1, TMEM107, RETREG1, SNX3, NOX4, AASDHPPT, LCNL1, MFF, EFNB2, EXOC5,
MTCL2, TRAPPC2, MAGEC1, ERBB4, TTYH3, KRT20, SYNPR, ST8SIA3, POLE3
